TRPC6-PAM-C20
Homo sapiens, Probes & Drugs

Targets (5):
- AMPC: biochemical pActivity 4.35
- HPGD (15-hydroxyprostaglandin dehydrogenase): biochemical pActivity 4.5
- KDM4E (lysine demethylase 4E): biochemical pActivity 5.65
- FFP: biochemical pActivity 4.05
- LMNA (lamin A/C): biochemical pActivity 4.8
